# olivopontocerebellar atrophy

Organism: Rattus norvegicus
Source: Alliance of Genome Resources disease annotations
Evidence codes: IEA electronic annotation

A neurodegenerative disease that is characterized by progressive cerebellar ataxia, leading to clumsiness in body movements, veering from midline when walking, wide-based stance, and falls without signs of paralysis or weakness and has material basis in expansion of CAG triplet repeats (glutamine) resulting in degeneration of neuron in the cerebellum, pons and inferior olives.

Associated genes (2):
- Aptx (aprataxin): implicated via orthology, IEA based on APTX (Hsa)
- Atxn1 (ataxin 1): implicated via orthology, IEA based on ATXN1 (Hsa)

Further genes annotated to more specific terms (9):
Atp2b3, Atxn2, Atxn2l, Atxn7, Atxn7l1, Atxn7l2, Tbp, Tbpl1, Tbpl2

Identifier: DOID:14784
Synonyms: Dejerine Thomas syndrome; familial olivopontocerebellar atrophies; Familial Olivopontocerebellar Atrophy; Idiopathic Olivopontocerebellar Atrophies; Idiopathic Olivopontocerebellar Atrophy; Inherited Olivopontocerebellar Atrophies
Parent terms: is a neurodegenerative disease; is a multiple system atrophy; is a primary cerebellar degeneration
Child terms with annotated genes: spinocerebellar ataxia 2 (2); spinocerebellar ataxia 7 (3); spinocerebellar ataxia 17 (3); X-linked spinocerebellar ataxia 1 (1)
